# NOL6

Organism: Homo sapiens
Source: miEAA, miRTarBase mature

microRNAs (3):
hsa-let-7b-5p hsa-miR-18a-3p hsa-miR-193b-3p
